ZFX (zinc finger protein X-linked)
Homo sapiens, ChEA3, ReMap ChIP-seq library

Content: genes near the strongest ChIP-seq peaks of the factor, merged over experiments

Putative targets (1448):
MIDN, CIRBP, MIR23A, MIR27A, MIR24-2, CIRBP-AS1, ATP5F1D, TNRC18, FAM174C, CBARP, ZNHIT2, MRPL49, FAU, HEXIM1, PRCC, NANOS3, JUNB, TM7SF2, CCDC57, MIR6751, MIR5684, KLF16, SYVN1, PLEC, SKI,
MRPL24, SLC16A3, TRIM41, MIR4638, SLC33A2, PPP1R16A, FOXH1, BAHCC1, TRIM7, GPT, ARHGDIA, TONSL, PTMA, MGAT4B, HEXIM2, MIR3188, REXO1, SQSTM1, MIR191, JUND, NDUFAF3, DALRD3, MIR425, ZFTRAF1, KIFC2,
PLCD3, PRDX2, ZNF692, GPR137, MIR1244-1, MIR4740, ACBD4, LINC01962, PPP6R1, HDGF, TONSL-AS1, RECQL4, LRRC14, FAAP20, CHMP2A, GSK3A, MIR4736, MIR6893, UBE2M, MZF1-AS1, PLCB3, AP4M1, MCM7, PIDD1, RPLP2,
MIR6787, MIR6807, SNORA52, PPP1R14B, DYNLT4, BTBD19, SPAG7, MALAT1, P4HB, ZNF497, MIR661, RNA5SP473, PLK3, ZFP36, MIR6864, MIR106B, TRIM28, MIR6865, MIR93, PNPLA2, MIR25, CDT1, PRR34, MIR142, MIRLET7BHG,
PRR34-AS1, HNRNPF, RN7SL525P, MIR4530, FKBP2, SNORD95, TMEM129, GNB2, ACTB, SNORD96A, TACC3, VPS28, CYSRT1, SLBP, TUBB4B, COPS6, BAD, RNF208, MIR6821, SLC34A3, PIM3, ZNF837, RNF224, RNASEH2A, GABARAP,
ELP5, MAN1B1-DT, GIGYF1, ANAPC11, MAN1B1, EFNA2, ALYREF, IMPDH2, MLLT10, PHF23, SKIDA1, GRINA, SNORA78, SNHG9, RPS2, RNF151, CTDNEP1, MIR1229, SNORD3J, PLEKHG2, PIEZO1, CRACR2B, TBL3, RNU2-23P, CYC1,
RN7SL619P, NACC2, SNORA64, MIR4487, RPS5, PSD, TSPOAP1, SNORA10, RACK1, LINC00899, ANKRD13D, GFER, NOXO1, MIR4754, DVL2, GPAA1, MAF1, TMEM250, FOSL1, MIR6847, FAM78A, VEGFB, EXOSC4, MKNK2, CD151,
SYNGR3, UAP1L1, DNAJC4, CDC25C, NDOR1, TMEM203, HMGA1, ZBTB45, IQCN, LINC01971, IRF2BPL, ING1, CARS2, ACTG1, A1BG, SLC39A4, SSBP4, NDUFB10, CUEDC2, PTP4A2, FBXL15, SH2D6, CAPG, WDR6, C11orf68,
DRAP1, TPRN, MIR6835, ISG20L2, SNORD42B, RPL23A, FASN, CCDC85B, TRPT1, RAB34, SNX17, EIF2B4, NUDT22, ZNF3, ERF, MIR181C, CNPY4, METTL25B, MGAT1, TAF6, SNORD4A, WDR97, CIMIP2A, SLC39A13, MIR181D,
RNU5E-6P, MAN2A2, SNORD42A, SNORD4B, ANKRD13B, SHARPIN, RNU7-1, ZNF513, TBC1D17, APRT, FIBP, C12orf57, ZBTB7A, LTC4S, LRRC24, RPL3L, PTPN6, PNKP, NEK8, CPSF1, SAPCD2, AKT1S1, SUPT4H1, MZF1, RASSF1-AS1,
PDLIM4, TSPOAP1-AS1, KCNK4, ZNF7, A1BG-AS1, BBC3, SLC25A22, MIR6803, NPB, CCDC106, PIGO, SIGMAR1, TLCD1, GALT, GBA2, RGP1, FAM53C, LINC02288, MIR146B, ZNRD2-DT, ZNRD2, ABHD17A, RASSF1, ZMYND10-AS1, H2AX,
STPG3, MIR3190, ZMYND19, PANO1, CTBP1-DT, FAM89B, GNB1, RPL8, CTBP1, TYMP, STPG3-AS1, NELFB, POP7, CATSPERH, MIR6875, SPI1, C8orf82, VPS51, MIR6850, ZNF517, FANCG, TRIP6, TUSC2, HES4, ZNF526,
PROCA1, DEDD2, ZNF672, LTBP3, SCO2, ISG15, FERMT3, MIR4750, CIMAP1B, SRRT, ZNF581, NEAT1, SMIM29, ZNF580, ANP32B, C21orf58, RHOF, PCNT, AP5S1, MIR6782, GIT1, TOR4A, MIR6853, CPTP, INTS11,
DDA1, BEST4, FES, ABHD8, ABHD15, LINC01089, TLN1, FHL3, CREB3, CXXC5-AS1, MIR6808, TAS1R3, HOXC-AS1, MIR6727, ACAP3, SETD1B, HOXC8, PUSL1, LINC00847, MED29, ZNF213-AS1, UTP11, PAF1, DPP7, DVL1,
ZNF487, PFN1, STOML2, GASAL1, STK40, HEIH, ZNF771, ILKAP, ARID3C, ZMYND10, UBTF, MBLAC1, TRIM47, EHBP1L1, FSCN2, KLHDC7B, HOXC-AS2, POLR2L, C2CD2L, HYAL2, CAMTA2, TP53I13, KDM3B, TSPAN4, IRF2BP1,
CTDSP2, SHC1, CKS1B, RPS29, ENO3, PTOV1-AS2, CTDSP1, LRR1, ATXN7L3, ZNF512B, MIR4258, EGR1, BCL2L2-PABPN1, HOXC4, MSMP, BEST2, HOXC9, GTF3C2, TNPO2, LINC01730, MRPL12, SLC26A1, MIR762, BCL7C, CYB561D2,
STIP1, NSD2, PPP1R3E, SEPTIN1, NPRL2, CRTC2, CXXC5, CTF1, NRARP, VCP, MNT, DPH7, ARAP1, PPP4C, ALDOA, STARD10, FOSB, HSPBP1, KDELR1, PPP1R35, ARL16, MIR6737, CTSZ, MIR324, MIR200CHG,
PLPP7, DUS1L, FBXO31, CATSPERZ, MIR6786, HGS, ZMYND8, PCBP4, ZNF34, PHF13, ABHD14A-ACY1, MIR200C, GRIN2D, CCDC9, DCTN3, IRF2BP2, RPL22, KLHL21, RPL36AL, ZNF213, MGAT2, NUTF2, TECR, WDR90, FURIN,
ARRDC1, MIR141, IDUA, TRIR, TUBB1, DGKQ, MIR6802, EDF1, CENPT, U2AF2, SSH3, MAP1LC3B, RNF207, ZNF143, FLAD1, ZNF784, HMGN4, BORCS6, NDUFS8, BHLHE40-AS1, IQCC, RNF225, GPX4, UNC45A, UCKL1,
ABHD14A, MIR7113, CLDN15, ZNF598, MIR4691, CTSW, ARID1B, NPW, PPOX, RHOG, MIR196A2, MIR26B, MIR4749, ATP5F1E, CAMKK1, KHSRP, AURKAIP1, GET3, THAP11, SETD5, BRSK1, PTBP1, CREB3L4, HOMEZ, TEDC1,
BHLHE40, EMD, MIR6849, MXRA8, QARS, TM9SF1, TMEM107, LSM10, MAZ, MIR1234, NACC1, RN7SL251P, TSSK4, ARPC5L, RPL35, ZNF764, SLC39A1, CHMP4A, MIR4466, DCDC2B, MIR4692, LSM4, ZFP36L1, TRMT1, AURKB,
ACY1, HOXC6, ABHD14B, BCL2L2, ZFPL1, RNF44, THUMPD3-AS1, CCDC28B, CDCA5, POLR2E, FLNA, MIR6088, MDP1, MIR6890, ST3GAL1, SAMD10, USP21, ESRRA, PCBP1, TCIRG1, RN7SL395P, PRRT2, IER2, STX10, PCBP1-AS1,
HNRNPL, SCARNA12, TRIM52, CEND1, TRIM52-AS1, WBP2, MAT2A, SNORA80C, CLDN7, RAI1, BMI1, PYGO2, HMBS, R3HDM4, STMN3, KISS1R, RTEL1, CRIP1, PPP1R27, PLOD3, TNFRSF14, FLNC, DPAGT1, CIC, VAMP2,
HDDC3, MED22, RPL7A, SCYL1, MIR612, LETM1, MIR4738, UNK, MCRIP2, ZNF688, JSRP1, UBC, MIR5188, PTOV1-AS1, OAZ1, SNORD118, SNORD24, ISYNA1, NCAPH2, PRPF6, NR2F6, ZNHIT1, IL11RA, RTEL1-TNFRSF6B, SNORD36B,
TNFRSF14-AS1, PCYT2, RHOT2, METTL26, SNORD36A, SNORD36C, QRICH1, PER1, LMF2, PHF2, FSCN1, NXF1, H3C4, RALGDS, H3-3B, NMT1, ZCWPW1, ANKRD11, SPG7, TEAD3, DLG4, SNORA73B, PABPN1, RNF181, SNORD41,
FOXK2, MEPCE, SNORA73A, PAGR1, MIR1915HG, USP39, CDHR2, USF2, LINC00324, TMEM150A, PTOV1, TRIM65, H2AC7, MCRIP1, FASTK, SERTAD1, H2BC7, RN7SL219P, TMUB1, OXLD1, BTBD2, MIR7111, SLC25A10, DAZAP1, RPL10,
PKNOX1, SURF2, POLR2H, SNHG3, CCDC137, LENEP, AGAP3, CLCN2, SURF1, MIR1915, RCC1, FGFRL1, DENND4B, UCKL1-AS1, RHBDL1, TMEM253, MYADM, MIR4745, STUB1, PHB2, RN7SL2, MRPL4, TOB2, EMG1, ANO8,
AGO2, RPL10A, RNA5SP478, GTPBP3, GLB1L, STK16, OCEL1, TMEM115, ZNF48, ATN1, SYCE3, CSNK1D, ANKZF1, ATG9A, FBXO36, MIR3652, UFSP1, INTS5, P2RX1, GRK2, ARID2, ERICD, CBX8, AP2M1, ABHD15-AS1,
HYAL1, LINC02560, HSP90B1, DUSP1, TBC1D10C, G3BP1, BRD1, GANAB, C2orf68, JTB, THAP3, ARID1A, HOXB8, E4F1, FBXW9, TRIP12, HNRNPU, HOXB6, HOXB3, DCTPP1, ATP5MGL, ARID3A, ATG16L2, PAOX, ZNF865,
CSKMT, HAPSTR1, ENTPD2, MIR4519, C11orf98, SNORA57, RNU4-27P, TRAF2, TTC9C, RNU5A-1, HIGD2A, MIR762HG, B4GALT3, CYB5R3, ICAM1, NOP16, HNRNPUL2-BSCL2, HNRNPUL2, KCNH2, SCAF1, H4C4, ABCB6, HHEX, TPGS1, IPO4,
MIR3940, NDRG2, ATOX1, PGP, RNF4, SLC25A11, PERM1, ZNF219, MIR4505, DCAKD, ARHGEF40, WEE1, TUBA4B, MIR6726, SNORD38A, HOXC-AS3, MIR6514, CCNL2, AGPAT3, RNF167, USP19, RPL13A, RPS16, RRM2, COMMD3-BMI1,
OPLAH, RPS19, ARFGAP2, ECHS1, CDC25B, ZNF584, LINC00656, EPM2AIP1, EIF3I, CENPB, TMEM223, MIR3619, FIZ1, GAPDH, UBA52, MLH1, HOXB9, SUPT5H, MRPL34, SLC12A9-AS1, SMCR2, IGFLR1, SSNA1, MAVS, RN7SL499P,
H4C5, LINC01970, RRAS, TMEM234, VAMP5, ANAPC2, AUP1, HOXC10, TENT4A, HTRA2, DIDO1, MVP, COMMD3, HMGN1, GID8, GATA2-AS1, RNU6-510P, ZFP36L2, BCAR3, SLC35G6, MIR939, STIM1, SNORD32A, BACC1, HES1,
BRICD5, MIR6748, PRR7, MIR6745, MIR760, ZNF524, EFEMP2, ERCC1, JMJD8, SET, SNORD46, KIF11, ARRDC1-AS1, RPP25L, SNORD33, INCA1, FIS1, TAF13, EHMT1, TMEM179B, PPRC1, SF3A3, PSENEN, SNORD34, RNU6-118P,
MED15, U2AF1L4, KLHL22, SMAD3, CCDC9B, RNASEK-C17orf49, SNORD35A, LINC01126, SNORA70, MIR1908, HOXB-AS4, SRRM5, SNORA24B, ZNF576, GADD45GIP1, RNU6-1238P, RN7SL657P, ZBTB4, DVL3, PRR7-AS1, LYL1, IRGQ, MIR4479, GAMT, PPAN,
IGF2BP3, PPAN-P2RY11, POLR2A, FIGNL2, ACADVL, RNASEK, SNORD55, ALOX12-AS1, KIF1C, UQCC3, TSSK3, MIR4687, TPRA1, MCM2, SRSF10, ZBED4, ATF5, TBX6, KMT2B, LINC01977, MIR3944, MAMDC4, MRPL20, PPP1CA, REX1BD,
LINC00963, MIR6753, PRELID3B, ZNF747, DQX1, F12, MIR195, PDE6G, JADE2, TRAF4, ELOVL1, C10orf95-AS1, COASY, MIR6883, CARNS1, SNAPC2, MSL1, MIR497, TMEM143, IL4I1, SYNGR4, UFC1, PARP16, LIN37, DHX30,
ZNF789, MIR6784, RPS6KB2, ATF4, NUP62, SLC49A3, SNORD105, ANGPTL6, TOR1A, PTPN18, RPS8, RN7SL215P, TRAPPC3, CALML6, WDR38, MIR6797, TGFBR3L, ZBTB7B, SLC25A41, MAP7D1, RN7SL684P, IGF2BP2, PHPT1, LINC02102, SPAG6,
CHKB-CPT1B, CHKB-DT, H2BC6, MLX, MRPL38, LBHD1, ACTL6B, MIR4321, RNASEH1-DT, MXD3, MIR3187, RNASEH1, TMEM167B, PDGFA, MIR497HG, PGAP6, NME4, LRRC25, ZNF394, NHLRC4, PIGQ, KIF2A, PAIP1, TNIP1, ZBTB6,
HCG11, SH3BP5L, NOS3, DDX42, MON1A, MIR10A, AP1G2, ZBTB26, GTF2F1, HOXB4, CREB1, MIR196A1, WRNIP1, TRIM8, SDF2L1, FBRS, CCDC116, MIR6734, SPDYC, USP34, CAND1, CDK13, RPS11, AMH, MAEA,
PPM1G, GATA2, ATP5ME, NIPBL, TAF6L, ZC3H7A, MIR6790, MIR3124, MRPL36, NDUFS6, LINC01451, ZNF785, RAD23A, DOK1, PKMYT1, FBXO5, GPS2, PACSIN3, CYB5D1, HNRNPR, YDJC, MRPS2, MYO1C, HOXB7, ICMT,
ARF6, MIR6806, MIR92B, FAM131A, PEAK3, PLXND1, PRKCG, ZNF436-AS1, SNORD105B, USHBP1, BLOC1S4, CDK5, UNC13D, ABCF3, CPT1B, PPFIA3, ACAA1, MYD88, RN7SL126P, C19orf73, AGRN, ICMT-DT, DNAAF2, SLC11A1, MYL5,
TLCD3B, STX5, C10orf95, NCBP2AS2, NCBP2, HAMP, RBM6, ESYT1, SERTAD3, FPGS, ANKLE1, ZC3H10, ZNF436, MIR4284, TEX9, TLX2, HSPA5, SPN, ATP5MF, VMA22, MIR639, GRK6, STX1A, WDR74, RNU2-2,
HES6, POLR2G, ATP5MF-PTCD1, PTCD1, LINC01004, HGH1, EXD3, NOXA1, SURF4, MIR3960, IMP4, RNU6-927P, RFX7, NEDD8-MDP1, TMEM88, CDK9, MSRB1, RN7SL1, PCGF1, GMPR2, DNAJB1, NEDD8, MRFAP1L1, MUC1, SNORD35B,
RPL41, GPR62, LAMTOR1, GALK1, PIERCE1, SLC4A2, RNU12, STKLD1, WFIKKN1, BCL6B, TPI1, KXD1, HOXB5, ABTB1, RNA5SP392, KMT2E, GGCX, ATRIP, VAMP8, SLC25A28, SPRY4, KCTD2, POLDIP3, KMT2E-AS1, HYAL3,
NPDC1, SAMD1, TRMT112, PRDX5, NAA80, KLF11, PRR14, USE1, SPRY4-AS1, DHPS, CTXN1, NFATC1, GREP1, ATG2A, FOXO3, RNU5B-1, WDR24, P2RY11, ZNF205, RPL29, RAB13, NEURL4, PPP2R5B, TOB1-AS1, PBXIP1,
EDC4, YWHAG, DNASE1L2, ZFHX2, MLST8, SURF6, RN7SL541P, TOB1, KCNK7, TRIB3, BCOR, THTPA, FHOD1, TIRAP, CCDC51, ACBD5, COMMD5, GATD1, JMJD6, METTL23, TMA7, OVCA2, CCDC47, RPS6KB2-AS1, C19orf67,
FADS1, MIR6885, MANF, CDC20, USP22, GIPC1, LINC00677, ENO2, LBX2, SOCS3, RNU6-362P, HIVEP1, MACROD1, MIR6804, HSD17B1, TNFAIP2, FAM3A, TMUB2, MYL11, PCIF1, MIR6515, PPP1R26-AS1, IDE, RFNG, PFN3,
LRRC23, LBX2-AS1, MIR7976, DECR2, SPEF1, ANKMY1, ASB16-AS1, HSPB6, FBXL18, PROSER3, MIR4751, MBD3, LIN7B, C10orf143, EIF4A1, PTPN7, PI4KB, MIR132, PRX, RAB1B, RN7SL573P, RBM15B, HMGA1P4, PIGZ, LINC01629,
RNF6, TMEM138, CALR, ZBTB3, RNU6-502P, CYB561A3, MARCKSL1, VIM, ADAR, DNTTIP2, HOXB2, RINL, SIRT7, MIR212, DCAF11, CHPF2, NRL, TMC8, MXD4, MRPL28, LDHA, RNPEPL1, TBC1D10B, SNORA48, PLPPR3,
NT5C, MTG1, PSMA7, MAFG, HOXB-AS1, NFYB, USP47, MILIP, ENTPD8, MTX1, THBS3, AJM1, PRELID1, EXOC3, EXOC3-AS1, RAB24, LINC01836, THAP7, PTPRCAP, XXYLT1, NHERF2, SS18L1, MRPL40, TMC6, LMNA,
RN7SL363P, TREX1, ATP5PD, RPS7, GMEB1, THAP7-AS1, MYPOP, ZKSCAN5, SPINDOC, STAP2, CD79A, LINC01816, PRR35, SRRM2, MPND, SLC61A1, ACAP1, YPEL3, SNAPIN, SPACDR, INAFM2, SRRM2-AS1, HOXB-AS3, CBFA2T3, FLT3LG,
ODAD1, PPP1R26, TTC31, CHID1, FOXA3, CCDC142, MRPL53, CRIP2, GPS1, PAN3, HOXB-AS2, SNORD10, NPRL3, NCBP2-AS1, TULP3, FOXM1, PAN3-AS1, MIR671, UBXN1, EMP3, MADCAM1, UQCC6, PLEKHJ1, SH2B1, MFSD11,
MEX3A, TDG, VDAC3, RN7SL3, VIM-AS1, KAT8, LOXL3, DAND5, TUFM, PRPSAP1, CFL1, PCGF3, SNORA67, MIR636, IFRD2, RAD9A, MIR150, ZSWIM8, FARSA, CD68, LINC01063, PHGR1, NUCLEOLIN, NICN1, TMEM86B,
H3-3A, RPLP0, SNORD82, PXN-AS1, LDB1, MAP2K7, ANKRD16, SRSF2, ALDH3B1, FBH1, AXIN1, DYNC2I2, THRAP3, CERS2, SLC1A5, SF3A2, MIR4489, SYMPK, SH2D3C, BCKDK, FBXO6, MIR301B, BABAM1, RHNO1, LINC02489,
RC3H2, H1-10-AS1, RNU6-9, RASIP1, ANKRD39, PNRC2, MPDU1, ANKRD23, NEMP1, ATOSB, NDUFV1, NFE2, NDUFV1-DT, TKFC, COPZ1, MED16, KLC2, ATP5F1B, NEMF, CDC34, NAB2, RNU5E-4P, MIR130B, H1-10, APEH,
RPL27, DDB1, HIRA, SLC22A4, LIMD2, C9orf163, FLYWCH2, CASP3, PPP4R3A, USP5, HIC1, PRIMPOL, TP53BP2, TCTA, MIR7114, RNU6-416P, MTA1, CDCA3, PCID2, SLC9A3-AS1, LNPEP, SEC16A, USP20, JPT1, FRMD8,
MIR3159, RHOA, DDX6, PRDM10, MIR4721, PSMC3, S100P, ACHE, GAPVD1, S100A2, PRDM10-DT, RNU5E-1, MHENCR, FNDC10, MIEF1, HSPA8, PHF10, STAG1, NCOR2, PLEKHN1, CUL4A, MIR6789, B4GALT1
